Gene set: GOBP_MATURATION_OF_SSU_RRNA
Species: Homo sapiens
Database: MSigDB 2026.2.Hs, GO biological process
Description: maturation of SSU-rRNA
Exact source: GO:0030490

Members (71):
AATF, ABT1, BMS1, DCAF13, DDX52, DHX37, DNTTIP2, EMG1, FBL, FCF1, FSAF1, HEATR1, IMP3, IMP4, KRI1, KRR1, LSM6, MPHOSPH10, NAT10, NGDN, NOB1, NOC4L, NOL10, NOL11, NOL6,
NOL7, NOP14, NOP56, NOP58, NOP9, PDCD11, PNO1, POP1, PWP2, RCL1, RIOK1, RIOK2, RIOK3, RPP40, RPS13, RPS14, RPS16, RPS19, RPS21, RPS28, RRP36, RRP7A, RRP9, RRS1, SLX9,
SNU13, SRFBP1, TBL3, TRMT112, TSR1, TSR2, UTP11, UTP14A, UTP15, UTP18, UTP20, UTP23, UTP25, UTP3, UTP4, UTP6, WDR3, WDR36, WDR43, WDR46, WDR75
